GO term: chromosome condensation
Species: Mus musculus
Database: Gene Ontology annotations
Description: The progressive compaction of dispersed interphase chromatin into threadlike chromosomes prior to mitotic or meiotic nuclear division, or during apoptosis, in eukaryotic cells.
Identifier: GO:0030261
Synonyms: eukaryotic chromosome condensation; nuclear chromosome condensation
Parent terms: is a chromosome organization
Child terms with annotated genes: mitotic chromosome condensation (14); meiotic chromosome condensation (7); apoptotic chromosome condensation (6)
Aspect: biological process
Evidence codes: IBA biological aspect of ancestor; IEA electronic annotation; IMP mutant phenotype; ISO sequence orthology; ISS sequence or structural similarity; TAS traceable author statement

Genes annotated directly (13):
- Cbx5 (chromobox 5): involved in, IEA; ISO
- Cdk1 (cyclin dependent kinase 1): involved in, ISO; IEA
- Ehmt2 (euchromatic histone lysine N-methyltransferase 2): involved in, IEA; ISO
- Fbxo30 (F-box protein 30): acts upstream of or within, IMP PMID:30980108
- H1f2 (H1.2 linker histone, cluster member): involved in, ISS; IBA; IEA; ISO
- H1f7 (H1.7 linker histone): acts upstream of or within, TAS PMID:18689890
- H1f9 (H1.9 linker histone): acts upstream of or within, TAS (occurs in testis) PMID:18689890 | involved in, IBA; ISO
- Ncapd2 (non-SMC condensin I complex, subunit D2): involved in, IEA
- Ncaph2 (non-SMC condensin II complex, subunit H2): involved in, IEA
- Prm1 (protamine 1): acts upstream of or within, TAS PMID:3676400
- Prm2 (protamine 2): acts upstream of or within, TAS PMID:3676400
- Smc5 (structural maintenance of chromosomes 5): acts upstream of or within, IMP (occurs in embryonic stem cell) PMID:26919979
- Top2a (topoisomerase (DNA) II alpha): acts upstream of or within, IMP PMID:11835580

Genes annotated directly: involved in, IBA (5):
H1f3, H1f5, H1f6, H1f8, Kmt5a

Genes annotated directly: involved in, IBA; IEA; ISO (4):
H1f4, H1f0, H1f1, H1f10

Further genes annotated to more specific terms (18):
Acin1, Akap8, Akap8l, Atf6b, Chmp1a, Dffb, Ern2, Gcna, Gper1, Kdm4a, Ncapd3, Ncapg, Ncapg2, Ncaph, Nusap1, Phf13, Smc2, Smc4
